Disease: hereditary spastic paraplegia 79A
Species: Drosophila melanogaster
Database: Alliance of Genome Resources disease annotations
Description: A hereditary spastic paraplegia characterized by slowly progressive cerebellar or sensory ataxia and spasticity of the lower limbs that has material basis in heterozygous mutation in the UCHL1 gene on chromosome 4p13.
Identifier: DOID:0070455
Synonyms: autosomal dominant spastic paraplegia 79A; autosomal dominant spastic paraplegia 79A, with ataxia; SPG79A
Parent terms: is a autosomal dominant disease; is a hereditary spastic paraplegia
Evidence codes: IEA electronic annotation

Associated genes (1):
- Uch (Ubiquitin carboxy-terminal hydrolase): implicated via orthology, IEA based on UCHL1 (Hsa)
